microRNA set: mRNA processing
Species: Mus musculus
Database: miEAA, miRPathDB WikiPathways mature

microRNAs (9):
- mmu-miR-100-3p
- mmu-miR-1897-3p
- mmu-miR-3085-5p
- mmu-miR-432
- mmu-miR-5116
- mmu-miR-5128
- mmu-miR-679-3p
- mmu-miR-7085-3p
- mmu-miR-8118
